Gene list: pick1
Organism: Homo sapiens
Source: Harmonizome dataset GeneRIF Biological Term Annotations
Set type: biological term
Association: gene-biological term associations from literature-supported statements describing functions of genes
Measurement: association by literature curation
protein interacting with PRKCA 1. The protein encoded by this gene contains a PDZ domain, through which it interacts with protein kinase C, alpha (PRKCA). This protein may function as an adaptor that binds to and organizes the subcellular localization of a variety of membrane proteins. It has been shown to interact with multiple glutamate receptor subtypes, monoamine plasma membrane transporters, as well as non-voltage gated sodium channels, and may target PRKCA to these membrane proteins and thus regulate their distribution and function. This protein has also been found to act as an anchoring protein that specifically targets PRKCA to mitochondria in a ligand-specific manner. Three transcript variants encoding the same protein have been found for this gene. [provided by RefSeq, Jul 2008] (NCBI Entrez Gene Database, 9463)

Genes (9):
PICK1, ASIC2, ERBB2, RAB11A, TSPAN7, ASIC1, ICA1, GRIK2, KLHL24
